Organism: Mus musculus
Source: Mouse Genome Informatics, Mammalian Phenotype annotations of single-gene genotypes

Genes whose perturbation gives this phenotype (24):
- Myc (Myc proto-oncogene, bHLH transcription factor): Myc<tm37Mnz>/Myc<+> PMID:19070574; Myc<tm4.1Fwa>/Myc<tm4.1Fwa> PMID:19587764
- Parp1 (poly (ADP-ribose) polymerase family, member 1): Parp1<tm1Jmdm>/Parp1<tm1Jmdm> PMID:9207086
- Mre11a (MRE11A homolog A, double strand break repair nuclease): Mre11a<tm1Jpt>/Mre11a<tm1Jpt> PMID:14690604
- Fanca (Fanconi anemia, complementation group A): Fanca<tm1Faw>/Fanca<tm1Faw> PMID:10915769; Fanca<tm1Faw>/Fanca<+> PMID:10915769
- Rnf8 (ring finger protein 8): Rnf8<Gt(RRR260)Byg>/Rnf8<Gt(RRR260)Byg> PMID:20385750; Rnf8<Gt(AS0574)Wtsi>/Rnf8<Gt(AS0574)Wtsi> PMID:20385750
- Slx1b (structure-specific endonuclease subunit SLX1B): Slx1b<tm1.1Jrou>/Slx1b<tm1.1Jrou> PMID:24076219
- Hnrnpr (heterogeneous nuclear ribonucleoprotein R): Hnrnpr<tm1a(EUCOMM)Wtsi>/Hnrnpr<tm1a(EUCOMM)Wtsi> PMID:34850154
- Dclre1c (DNA cross-link repair 1C): Dclre1c<tm1Jsek>/Dclre1c<tm1Jsek> PMID:19349461; Dclre1c<tm1Fwa>/Dclre1c<tm1Fwa> PMID:19349461
- Mcm4 (minichromosome maintenance complex component 4): Mcm4<chaos3>/Mcm4<Gt(RRE056)Byg> PMID:17143284; Mcm4<Sdla>/Mcm4<+> PMID:23133403
- Brip1 (BRCA1 interacting protein C-terminal helicase 1): Brip1<Gt(RRI409)Byg>/Brip1<Gt(RRI409)Byg> PMID:26637282
- Parp2 (poly (ADP-ribose) polymerase family, member 2): Parp2<tm1Jmdm>/Parp2<tm1Jmdm> PMID:12727891
- Lig4 (ligase IV, DNA, ATP-dependent): Lig4<tm1Fwa>/Lig4<tm1Fwa> PMID:18854157
- Trp53bp1 (transformation related protein 53 binding protein 1): Trp53bp1<Gt(OST94324)Lex>/Trp53bp1<Gt(OST94324)Lex> PMID:12578828
- Hus1 (HUS1 checkpoint clamp component): Hus1<tm1Led>/Hus1<tm2Rsw> PMID:17220276
- Atr (ataxia telangiectasia and Rad3 related): Atr<tm1Twgl>/Atr<+> PMID:19504344; Atr<tm1Twgl>/Atr<tm1Twgl> PMID:19504344
- Fanci (Fanconi anemia, complementation group I): Fanci<tm1.1Itl>/Fanci<tm1.1Itl> PMID:31219578
- Fancc (Fanconi anemia, complementation group C): Fancc<tm1Mgo>/Fancc<tm1Mgo> PMID:8704201
- Usp28 (ubiquitin specific peptidase 28): Usp28<Gt(EUCE0037g10)Hmgu>/Usp28<Gt(EUCE0037g10)Hmgu> PMID:24687851
- Mcph1 (microcephaly, primary autosomal recessive 1): Mcph1<tm1.2Kali>/Mcph1<tm1.2Kali> PMID:20107607
- Slx4 (SLX4 structure-specific endonuclease subunit): Slx4<tm1.2Jrou>/Slx4<tm1.2Jrou> PMID:24076219
- Tyr (tyrosinase): Tyr<c-25H>/Tyr<+> PMID:4141683; Tyr<c-25H>/Tyr<+> PMID:4823665
- Fancg (Fanconi anemia, complementation group G): Fancg<tm1Faw>/Fancg<tm1Faw> PMID:11823446
- Usp1 (ubiquitin specific peptidase 1): Usp1<tm1.1Ada>/Usp1<tm1.1Ada> PMID:19217432
- Pole4 (polymerase (DNA-directed), epsilon 4 (p12 subunit)): Pole4<tm1(KOMP)Vlcg>/Pole4<tm1(KOMP)Vlcg> PMID:29754823

Phenotype: induced chromosome breakage
chromosome breakage following treatment with a DNA-damaging agent
Identifier: MP:0004030
Parent terms: is a chromosome breakage
